# synucleinopathy

Organism: Rattus norvegicus
Source: Alliance of Genome Resources disease annotations
Further genes annotated only to more specific terms: 361
Evidence codes: IAGP association of genotype and phenotype; IEA electronic annotation; IEP expression pattern; IMP mutant phenotype

A neurodegenerative disease that is characterized by the abnormal accumulation of aggregates of alpha-synuclein protein in neurons, nerve fibres or glial cells.

Associated genes (7):
- Snca (synuclein alpha): implicated via orthology, IEA based on SNCA (Hsa)
- Dctn2 (dynactin subunit 2): marker, IEP PMID:19295143
- Kif1b (kinesin family member 1B): marker, IEP PMID:19295143
- Lrrk2 (leucine-rich repeat kinase 2): implicated, IMP PMID:24927544; IMP (Lrrk2<em1Sage>) PMID:24927544
- Myo5a (myosin VA): implicated, IAGP PMID:22639889; IAGP PMID:27771352; IAGP PMID:29217155
- Kif1a (kinesin family member 1A): marker, IEP PMID:19295143
- Dctn1 (dynactin subunit 1): marker, IEP PMID:19295143

Identifier: DOID:0050890
Synonyms: alpha synucleinopathies; alpha-synucleinopathy; alpha synuclein pathologies; alpha synuclein pathology; a-synucleinopathies; a-synucleinopathy
Parent terms: is a neurodegenerative disease; is a Proteostasis Deficiencies
Child terms with annotated genes: Parkinson's disease (346); multiple system atrophy (24)
